MP_ABNORMAL_SCIATIC_NERVE_MORPHOLOGY
Mus musculus, MSigDB 2026.2.Mm, Mammalian Phenotype Ontology

any structural anomaly of the nerve which originates in the lumbar and sacral spinal cord (L4 to S3) and supplies motor and sensory innervation to the lower extremity

Exact source: MP:0002651

Members (46):
- Serpine2 (serine (or cysteine) peptidase inhibitor, clade E, member 2)
- Opa1 (OPA1, mitochondrial dynamin like GTPase)
- Lmna (lamin A)
- Lpar1 (lysophosphatidic acid receptor 1)
- Galc (galactosylceramidase)
- Nefl (neurofilament, light polypeptide)
- Vps54 (VPS54 GARP complex subunit)
- Lama4 (laminin, alpha 4)
- Gabbr1 (gamma-aminobutyric acid type B receptor subunit 1)
- Scyl1 (SCY1-like 1 (S. cerevisiae))
- Ngfr (nerve growth factor receptor (TNFR superfamily, member 16))
- Ebf2 (early B cell factor 2)
- Rrm2b (ribonucleotide reductase M2 B (TP53 inducible))
- Fig4 (FIG4 phosphoinositide 5-phosphatase)
- Clp1 (CLP1, cleavage and polyadenylation factor I subunit)
- Mpz (myelin protein zero)
- Gars1 (glycyl-tRNA synthetase 1)
- Pou3f1 (POU domain, class 3, transcription factor 1)
- Cox6a1 (cytochrome c oxidase subunit 6A1)
- Rnd3 (Rho family GTPase 3)
- Apoe (apolipoprotein E)
- Pla2g6 (phospholipase A2, group VI)
- Sbf1 (SET binding factor 1)
- Atp2b1 (ATPase, Ca++ transporting, plasma membrane 1)
- Pcdha9 (protocadherin alpha 9)
- Aire (autoimmune regulator)
- Cfap276 (cilia and flagella associated protein 276)
- Lpin1 (lipin 1)
- Dst (dystonin)
- Ndrg1 (N-myc downstream regulated gene 1)
- Rab18 (RAB18, member RAS oncogene family)
- Mtmr2 (myotubularin related protein 2)
- Nfasc (neurofascin)
- Sptbn4 (spectrin beta, non-erythrocytic 4)
- Large1 (LARGE xylosyl- and glucuronyltransferase 1)
- Mdga2 (MAM domain containing glycosylphosphatidylinositol anchor 2)
- Slc12a6 (solute carrier family 12, member 6)
- Folh1 (folate hydrolase 1)
- Dhtkd1 (dehydrogenase E1 and transketolase domain containing 1)
- Hspb8 (heat shock protein family B (small) member 8)
- Ngf (nerve growth factor)
- Adgrg6 (adhesion G protein-coupled receptor G6)
- Egr2 (early growth response 2)
- Vegfa (vascular endothelial growth factor A)
- Lgi4 (leucine-rich repeat LGI family, member 4)
- Nrdc (nardilysin convertase)
